ZNF652
Homo sapiens, miEAA, NPInter precursor

microRNAs (4):
- hsa-mir-107
- hsa-mir-24-1
- hsa-mir-6807
- hsa-mir-6838
